Organism: Homo sapiens
Source: ChEA3 tissue library, osteoblast
Content: genes co-expressed with the factor in samples of this tissue

Co-expressed genes (300):
PI4KA, ZBED1, TRERF1, SOCS3, RBM15B, USP51, HDAC5, PHF2, GPR161, ISM1, KCNS3, ARID1B, FAM53B, HCFC1, PTPRU, PPP1R26, CTBP1, MRGPRF, TMEM119, ADCY3, FBXL14, SCN1B, CRISPLD2, POR, PDZRN3,
ASB13, TRRAP, CXCL12, RXRA, SCAP, TRIM35, SBF1, NUMA1, CALHM2, TWIST1, HERC2, MAP3K3, IRS1, CTDSP2, THRAP3, SV2A, PLXNC1, MTMR4, ANKFY1, WASHC2A, RCC1L, CREBBP, CDC42EP4, MBNL3, AP5B1,
ATOH8, SCMH1, NDN, SYNE3, ADAMTS9, MADD, DGCR2, ITPKB, ZC3H4, CLDN23, MED13L, NID1, MTOR, FAM110B, BOC, WDR24, TGFBR3, DENND4B, ALDH3B1, OSR1, EEPD1, MID1IP1, PTN, SART3, DCHS1,
AR, KIF7, SMAD6, SLC9A9, TBC1D14, LSS, ZFP41, RHOBTB2, RASL12, STAT5A, UPF1, FBXO31, VILL, TCF20, SLC16A5, FRAT1, CYP27A1, TLN2, C14orf93, ZNF324B, REPIN1, GRAMD4, PRIMA1, LAMA4, KAT6A,
CDC20P1, FOXK1, DAB2IP, PRRC2B, C1R, INO80, BAHCC1, SRCAP, TUB, BDKRB2, DNAJC14, WEE1, CHD4, SNCAIP, PLEKHM2, DLG5, RARG, HS6ST1, OLFML3, CABIN1, ZNF618, PPP1R9B, SMCR8, DENND2B, UBTF,
MTHFR, CYP7B1, GLUL, MATN2, RP11-248C1.3, ZC3H3, NAPRT, YPEL4, ZBTB39, ARAP1, GSTM5, CLIP2, EGFR, GCN1, HEATR6, C1S, DPEP1, TMTC4, HIRA, FANCF, CIC, OSBPL5, KIAA1614, KMT2D, RAPGEF1,
RP11-366M4.2, KCNJ8, UTP20, GTF2IRD1, INTS1, MLLT6, PGM5, GALNT15, DTX4, RETREG2, ERMP1, SLIT2, CDC25B, MEIS1, FBLN2, SLC25A25, BRF1, JAK1, CCDC97, USP19, SLC39A1, RUNX1T1, AEBP1, PRICKLE3, TSHZ1,
SLC61A1, FANCC, LY75-CD302, SPIDR, EHD3, FOXF2, AKT1, ATP8B2, WDR81, RALGPS2, SLC10A6, LARP1, AXIN2, IRX1, LRRC14, VPS16, RNF213, RAB3IL1, MSL2, PTK7, CPXM2, RP11-458D21.5, CYREN, GAS1, IGFBP4,
ZZEF1, CACTIN, TTC7A, SNX33, SELENBP1, FAM167B, KDM3B, ZNF687, GLI3, TSPOAP1, GPR153, UNC93B1, USP31, ZNF646, THRA, GJD3, IRAK3, RP11-78F17.3, RBM19, CBX6, ABL1, GUSB, ARHGEF40, TMEM140, APPL2,
TXLNA, PCNX3, SLCO3A1, GTF3C1, PRX, DUSP10, SEMA3B, ZC3H7B, TMEM37, OSR2, PLCH1, EPHB6, APCDD1, NYNRIN, SLC7A7, GPD2, TAB1, KCNJ2, NINL, SIM1, ANKRD53, ARHGEF11, GAL3ST4, TRANK1, CRTC3,
RAB3D, EHMT1, CPSF1, PIM1, LMNA, PTGES, DEFB1, AC114755.3, MBOAT1, TMEM109, SOD3, HTRA3, ALDH1A1, ZNF519P3, RIPOR3, SYPL2, ATXN7L2, SH3RF3, LRP1, RP5-1022E24.6, HNRNPA0, ZFP91-CNTF, SMG6, RPTOR, BHLHE22,
TCF4, EPHX2, EGLN2, ZNF746, PSMD10P3, DEPDC5, WDR6, AKT2, CHRDL1, POGK, STOM, SMPDL3A, POM121L9P, F10, IFT140, GPRC5B, CLCN4, LPAR4, REXO1L2P, STAT5B, WASHC2C, OR13C2, BRINP2, TWIST2, TCIM

Transcription factor: JRK (Jrk helix-turn-helix protein)
